# Displacement of DNA glycosylase by APE1

Organism: Homo sapiens
Source: Harmonizome dataset Reactome Pathways
Set type: pathway
Association: protein-pathway associations from curated pathways
Measurement: association by literature curation

Genes (10):
- APEX1 (apurinic/apyrimidinic endodeoxyribonuclease 1)
- CCNO (cyclin O)
- MBD4 (methyl-CpG binding domain 4, DNA glycosylase)
- MPG (N-methylpurine DNA glycosylase)
- MUTYH (mutY DNA glycosylase)
- NTHL1 (nth like DNA glycosylase 1)
- OGG1 (8-oxoguanine DNA glycosylase)
- SMUG1 (single-strand-selective monofunctional uracil-DNA glycosylase 1)
- TDG (thymine DNA glycosylase)
- UNG (uracil DNA glycosylase)
